# MPP6

Organism: Homo sapiens
Source: Enrichr library BioPlex 2017
Set type: proteins that physically interact with the named protein or belong to its complex
Resource: http://bioplex.hms.harvard.edu/

Genes (10):
CDA, CYP2S1, DMD, LIN7C, MINDY3, MPP2, NAT9, NSUN2, SLC20A1, TAFA3
